Organism: Homo sapiens
Source: Harmonizome dataset GeneRIF Biological Term Annotations
Set type: biological term
Association: gene-biological term associations from literature-supported statements describing functions of genes
Measurement: association by literature curation

Genes (73):
ABCB1, ACE, ADAMTS13, AMFR, ATP1B3, AXL, BCL2L11, BTLA, C5AR1, CACNA1A, CD151, CD207, CD24, CD274, CD33, CD3E, CD40, CD44, CD52, CD93, CDH1, CHCHD6, CLEC12A, CLECL1, CPB2,
CTLA4, EGFR, ENG, ERBB2, ERCC1, ERO1A, FASLG, FCER1A, FCGR2B, FCGRT, FLNA, FLT4, FUT6, FXYD5, GDF15, GP1BA, GPC3, HAVCR1, HLA-E, HMGB1, HSPA1A, IL15, IL2RA, IL6, INSR,
KIR2DL4, KIR2DL5A, KLK3, KRAS, LHCGR, LILRB1, LY75, MAPT, MS4A1, MUC5AC, PDCD1LG2, POSTN, PROC, SELPLG, SPP1, TLR2, TLR9, TNFRSF18, TPO, TSHR, VWF, XBP1, ZMAT3

Set: mab
